Gene set: anion channel activity (GO:0005253)
Species: Caenorhabditis elegans
Database: WormEnrichr library GO Molecular Function GeneRIF Predicted zscore
Set type: genes predicted for the term from their co-expression with genes already linked to it

Genes (200):
abt-4, AC3.5, aco-2, acs-5, act-5, acy-4, adt-2, alh-6, alh-8, ampd-1, aqp-7, asp-2, asp-5, atn-1, azin-1, B0303.11, bar-1, bas-1, bcat-1, bcf-1, best-24, C05D12.3, C15H9.9, C18B2.5, C23H3.2,
C26D10.6, C29F3.7, C31H5.6, C32F10.8, C39H7.4, C49A9.9, cah-3, cah-4, cah-5, catp-7, cdap-2, ceh-18, cept-1, cest-26, clh-1, cpna-1, csq-1, ctsa-2, ctsa-3.1, del-6, dhcr-24, dlk-1, dod-19, dyn-1, eat-6,
egl-8, exc-15, F21D5.3, F22E12.1, F35H10.10, F36G3.1, F46H5.7, F49E2.2, F49E2.5, F56F10.1, fard-1, fbl-1, fdr-1, fkh-9, fut-1, gba-1, gcp-2.1, gcy-28, gdh-1, glt-1, glt-4, gly-5, got-1.2, gpd-2, gst-36,
gta-1, gtl-1, gyg-1, H43E16.1, haf-4, hmit-1.3, hpo-34, hrg-11.3, hxk-2, idhg-2, ifa-1, ifb-1, ifb-2, ifc-2, ifo-1, ipgm-1, ipp-5, irg-7, itx-1, K02F3.2, K03A11.5, K11D9.3, kcc-2, kin-1, kin-2,
klf-1, kola-2, kola-5, lbp-6, lec-1, lec-3, lec-5, lev-11, lim-9, mans-2, mbl-1, mca-2, mca-3, mct-3, mct-4, mdh-2, mlc-1, mmad-1, mua-6, mup-2, ncr-1, ncs-2, ncx-2, nep-17, nep-2,
nep-22, nhx-2, nkb-1, nkb-3, nrfl-1, nspg-13, nspg-6, nspg-7.1, ogdh-1, pat-12, pcp-1, pcp-3, pept-1, pept-3, pes-7, pgp-3, pho-1, pitp-1, pkc-1, pkc-2, prdh-1, ptr-21, ptr-24, pxl-1, R07E3.1,
R09H10.5, rcs-1, rhr-1, rskn-2, saeg-1, scav-1, scpl-1, sma-5, smp-2, snf-3, strt-10, sulp-7, svh-2, T03G6.3, T08B1.1, T19D12.1, T19D12.6, T21C9.6, T23E7.2, tax-6, tpi-1, trak-1, tre-3, tyr-1, unc-11,
unc-15, unc-43, vha-11, vha-12, vha-13, vha-15, vha-16, vha-19, vha-20, vha-5, vha-6, Y102A11A.3, Y32F6A.4, Y43C5A.2, Y43E12A.2, Y43F8B.1, Y45F10B.13, Y47G6A.5, Y48G9A.9, Y54F10AM.8, Y57G11A.4, zipt-13, ZK121.2, ZK1321.4, zyx-1
